# PUM1-associated developmental disability-ataxia-seizure syndrome

Organism: Homo sapiens
Source: Orphanet rare diseases and associated genes

A rare genetic syndromic intellectual disability characterized by developmental delay, intellectual disability, ataxia, and, more variably, seizures and short stature. Behavioral abnormalities may also be observed, as well as variable facial and other dysmorphic features (such as broad nasal bridge, hypertelorism, almond-shaped eyes, high-arched palate, and anomalies of the fingers and toes). Brain imaging may reveal dilated ventricles, small corpus callosum, or posterior fossa abnormalities.

Associated genes (1):
- PUM1 (pumilio RNA binding family member 1): disease-causing germline mutation(s), PMID:30903679

Identifier: ORPHA:589515
Parent terms: is a Autosomal dominant cerebellar ataxia type I; is a Monogenic disease with epilepsy; is a Rare syndromic intellectual disability without multiple congenital anomalies/dysmorphic syndrome
